ZBTB8A (Homo sapiens): relations recorded in curated interaction databases

ZBTB8A interacts with ACOT12 (IntAct/BioGRID) [PMID 28514442, 32296183, 33961781]; AEN (IntAct/BioGRID) [PMID 25416956]; AP1M1 (IntAct/BioGRID) [PMID 16189514, 25416956, 32296183]; AP2M1 (IntAct/BioGRID) [PMID 16189514]; ARMC7 (IntAct/BioGRID) [PMID 32296183]; ARMCX1 (IntAct/BioGRID) [PMID 25416956, 32296183]; BAZ2B (IntAct/BioGRID) [PMID 25416956]; BLK (IntAct/BioGRID) [PMID 32296183]; BYSL (IntAct/BioGRID) [PMID 25416956, 32296183]; CBX8 (IntAct/BioGRID) [PMID 32296183]; CCDC33 (IntAct/BioGRID) [PMID 16189514, 25416956]; CDC37 (IntAct/BioGRID) [PMID 32296183]; CDKL3 (IntAct/BioGRID) [PMID 25416956, 32296183]; CEP70 (IntAct/BioGRID) [PMID 16189514]; CSNK1D (IntAct/BioGRID) [PMID 32296183]; CWF19L2 (IntAct/BioGRID) [PMID 32296183]; DDX6 (IntAct/BioGRID) [PMID 25416956, 32296183]; DVL2 (IntAct/BioGRID) [PMID 16189514]; DVL3 (IntAct/BioGRID) [PMID 32296183]; EHHADH (IntAct/BioGRID) [PMID 32296183]; EIF1AD (IntAct/BioGRID) [PMID 25416956, 32296183]; EP300 (BioGRID) [PMID 23329847]; FAM161A (IntAct/BioGRID) [PMID 25416956, 32296183]; FAM90A1 (IntAct/BioGRID) [PMID 32296183]; FXR2 (IntAct/BioGRID) [PMID 16189514].
ZBTB8A interacts with GPATCH2L (IntAct/BioGRID) [PMID 25416956]; HIC2 (IntAct/BioGRID) [PMID 32296183]; HNRNPL (BioGRID) [PMID 28611215]; JRK (IntAct/BioGRID) [PMID 32296183]; KAT5 (IntAct/BioGRID) [PMID 21988832, 25416956]; KAT7 (IntAct/BioGRID) [PMID 16189514]; KIF5B (IntAct/BioGRID) [PMID 25416956, 32296183]; KIF9 (IntAct/BioGRID) [PMID 25416956, 32296183]; KIFC3 (IntAct/BioGRID) [PMID 25416956, 32296183]; LGALS14 (IntAct/BioGRID) [PMID 32296183]; LMO3 (IntAct/BioGRID) [PMID 16189514]; LNX1 (IntAct/BioGRID) [PMID 16189514, 29892012]; MCM10 (IntAct/BioGRID) [PMID 16189514]; MFAP1 (IntAct/BioGRID) [PMID 25416956]; MRPL11 (IntAct/BioGRID) [PMID 32296183]; MYO15B (BioGRID) [PMID 16189514, 32296183]; NTAQ1 (IntAct/BioGRID) [PMID 25416956]; PAXIP1 (IntAct/BioGRID) [PMID 16189514]; PIAS2 (IntAct/BioGRID) [PMID 25416956]; PIP (BioGRID) [PMID 33961781]; PNMA5 (IntAct/BioGRID) [PMID 28514442, 33961781]; PRKAA2 (IntAct/BioGRID) [PMID 25416956]; PRPF3 (BioGRID) [PMID 21516116]; PRR34 (IntAct/BioGRID) [PMID 32296183]; PSMC1 (IntAct/BioGRID) [PMID 25416956].
ZBTB8A interacts with RAD23A (IntAct/BioGRID) [PMID 25416956, 32296183]; RPL9 (IntAct/BioGRID) [PMID 21516116, 25416956, 32296183]; RPL9P7 (IntAct/BioGRID) [PMID 21516116, 25416956, 32296183]; RPL9P8 (IntAct/BioGRID) [PMID 21516116, 25416956, 32296183]; SDCBP (IntAct/BioGRID) [PMID 25416956, 32296183]; SMURF1 (BIND) [PMID 15761153]; SYT6 (IntAct/BioGRID) [PMID 25416956]; TCEA2 (IntAct/BioGRID) [PMID 32296183]; TNIP3 (IntAct/BioGRID) [PMID 25416956]; TP53 (BioGRID) [PMID 23329847]; TRIM41 (IntAct/BioGRID) [PMID 16189514, 32296183]; TUBA8 (BioGRID) [PMID 32296183]; UBE2I (BioGRID) [PMID 25416956]; YES1 (IntAct/BioGRID) [PMID 25416956, 32296183]; ZBTB17 (IntAct/BioGRID) [PMID 32296183]; ZBTB24 (IntAct/BioGRID) [PMID 25416956, 32296183]; ZBTB48 (IntAct/BioGRID) [PMID 16189514, 25416956, 32296183]; ZBTB49 (IntAct/BioGRID) [PMID 25416956, 32296183]; ZCCHC10 (IntAct/BioGRID) [PMID 25416956]; ZGPAT (IntAct/BioGRID) [PMID 25416956, 26871637]; ZMAT2 (IntAct/BioGRID) [PMID 25416956]; ZNF138 (IntAct/BioGRID) [PMID 25416956, 32296183]; ZNF250 (IntAct/BioGRID) [PMID 16189514, 32296183]; ZNF276 (IntAct/BioGRID) [PMID 16189514, 21516116, 25416956, 32296183]; ZNF329 (IntAct/BioGRID) [PMID 32296183].
ZBTB8A interacts with ZNF35 (IntAct/BioGRID) [PMID 32296183]; ZNF408 (IntAct/BioGRID) [PMID 16189514, 32296183]; ZNF417 (IntAct/BioGRID) [PMID 25416956, 32296183]; ZNF438 (IntAct/BioGRID) [PMID 32296183]; ZNF497 (IntAct/BioGRID) [PMID 32296183]; ZNF572 (IntAct/BioGRID) [PMID 32296183]; ZNF587 (IntAct/BioGRID) [PMID 25416956, 32296183]; ZNF648 (IntAct/BioGRID) [PMID 32296183]; ZNF837 (IntAct/BioGRID) [PMID 32296183].